Decreased circulating C-peptide concentration
Homo sapiens, Human Phenotype Ontology gene annotations

The concentration of C-peptide in the blood circulation is below the lower limit of normal.

Identifier: HP:0030795
Synonyms: Decreased C-peptide concentration; Decreased C-peptide level; Decreased C-peptide level in blood; Reduced C peptide level; Reduced C-peptide concentration; Reduced C-peptide level
Parent terms: is a Abnormal circulating C-peptide concentration

Genes with this phenotype in their diseases (9):
- ABCC8 (ATP binding cassette subfamily C member 8): maturity-onset diabetes of the young type 12 (OMIM:621196, 1/1)
- CD274 (CD274 molecule): infantile onset multisystem autoimmune disease 5 (OMIM:621235, 2/2)
- CNOT1 (CCR4-NOT transcription complex subunit 1): Pancreatic agenesis-holoprosencephaly syndrome (ORPHA:556955, frequent)
- GCK (glucokinase): permanent neonatal diabetes mellitus 1 (OMIM:606176)
- INS (insulin): diabetes mellitus, permanent neonatal 4 (OMIM:618858)
- KCNJ11 (potassium inwardly rectifying channel subfamily J member 11): diabetes mellitus, transient neonatal, 3 (OMIM:610582, 4/4); maturity-onset diabetes of the young type 13 (OMIM:616329, 1/4); diabetes mellitus, permanent neonatal 2 (OMIM:618856)
- NAB2 (NGFI-A binding protein 2): Solitary fibrous tumor (ORPHA:2126, very rare)
- PDX1 (pancreatic and duodenal homeobox 1): pancreatic agenesis 1 (OMIM:260370, 1/1)
- STAT6 (signal transducer and activator of transcription 6): Solitary fibrous tumor (ORPHA:2126, very rare)
